glycine:sodium symporter activity
Homo sapiens, Gene Ontology annotations

Enables the transfer of a solute or solutes from one side of a membrane to the other according to the reaction: glycine(out) + Na+(out) = glycine(in) + Na+(in).

Identifier: GO:0015375
Parent terms: is a neutral L-amino acid:sodium symporter activity; is a organic acid:sodium symporter activity; is a glycine transmembrane transporter activity
Aspect: molecular function
Evidence codes: EXP inferred from experiment; IBA biological aspect of ancestor; IDA direct assay; IEA electronic annotation; IMP mutant phenotype; ISS sequence or structural similarity; TAS traceable author statement

Genes annotated directly (7):
- SLC38A1 (solute carrier family 38 member 1): enables, ISS; IEA
- SLC38A2 (solute carrier family 38 member 2): enables, ISS
- SLC38A4 (solute carrier family 38 member 4): enables, EXP PMID:11342143; EXP PMID:33928121
- SLC6A17 (solute carrier family 6 member 17): enables, ISS
- SLC6A19 (solute carrier family 6 member 19): enables, EXP PMID:15286787
- SLC6A5 (solute carrier family 6 member 5): enables, IDA PMID:10381548; IMP PMID:10606742; IDA PMID:16751771; IMP PMID:31370103; 4 more
- SLC6A9 (solute carrier family 6 member 9): enables, IDA PMID:8183239; TAS PMID:8183239; TAS; IEA
